# unfertilized egg

Organism: Drosophila melanogaster
Source: Alliance of Genome Resources curated wild-type expression

Egg that has not yet been fertilized by a sperm. An oocyte becomes an egg when it leaves the ovary by ovulation (Qazi et al., 2003). Ovulation triggers egg activation, which alters envelope permeability and causes the resumption of meiosis and translation (Qazi et al., 2003).

Genes expressed here (33):
- Cul1 (Cullin 1): (unfertilized egg stage, immunohistochemistry) PMID:10952875
- lark (lark): (unfertilized egg stage, western) PMID:10570470
- shg (shotgun): (unfertilized egg stage, RNA in situ) PMID:8598295
- alphaTub67C (alpha-Tubulin at 67C): (unfertilized egg stage, western) PMID:2492961
- anon-70Ca (anon-70Ca): (unfertilized egg stage, northern) PMID:3022132
- bcd (bicoid): (unfertilized egg stage, immunohistochemistry) PMID:26883601
- png (pan gu): (unfertilized egg stage, immunohistochemistry) PMID:11044392
- mib2 (mind bomb 2): (unfertilized egg stage, RNA in situ) PMID:17954605
- PolE1 (DNA polymerase epsilon subunit 1): (unfertilized egg stage, northern) PMID:11054539
- Mcm6 (Minichromosome maintenance 6): (unfertilized egg stage, northern) PMID:9795205
- GstE1 (Glutathione S transferase E1): (unfertilized egg stage, RNA in situ) PMID:10773456; (unfertilized egg stage, northern) PMID:10773456
- emc (extra macrochaetae): (unfertilized egg stage, northern) PMID:7947322
- Vdup1 (Vitamin D[[3]] up-regulated protein 1): (unfertilized egg stage, immunohistochemistry) PMID:18262515
- Mlf (Myelodysplasia/myeloid leukemia factor): (unfertilized egg stage, northern) PMID:11137299
- dl (dorsal): (unfertilized egg stage, western) PMID:2598266
- CycJ (Cyclin J): (unfertilized egg stage, western) PMID:11071782
- Pc (Polycomb): (unfertilized egg stage, northern) PMID:8095152; (unfertilized egg stage, transcript expression) PMID:1898775; 1 more
- sli (slit): (embryonic stage, RT-PCR) PMID:17565966
- sisRNA:1 (stable intronic sequence RNA 1): (unfertilized egg stage, northern) PMID:26504165
- cad (caudal): (oogenesis, immunohistochemistry) PMID:8602214; (unfertilized egg stage, RNA in situ) PMID:7617036
- Mcm7 (Minichromosome maintenance 7): (unfertilized egg stage, northern) PMID:9795205
- lt (light): (unfertilized egg stage, northern) PMID:9644832
- Girdin (girdin): (unfertilized egg stage, western) PMID:25968313
- Mcm3 (Minichromosome maintenance 3): (unfertilized egg stage, northern) PMID:9795205
- anon-73B (anon-73B): (unfertilized egg stage, northern)
- Shark (SH2 ankyrin repeat kinase): (unfertilized egg stage, RNA in situ) PMID:10716948
- anon-84Bb (anon-84Bb): (adult stage, northern) PMID:16453653; (oogenesis, northern) PMID:16453653
- Ras85D (Ras oncogene at 85D): (unfertilized egg stage, transcript expression) PMID:2495849
- DCTN1-p150 (Dynactin 1, p150 subunit): (unfertilized egg stage, northern) PMID:3022132
- apt (apontic): (unfertilized egg stage, northern) PMID:9384592
- anon-84Bc (anon-84Bc): (adult stage, northern) PMID:16453653; (oogenesis, northern) PMID:16453653
- ari-1 (ariadne 1): (unfertilized egg stage, western) PMID:10880484
- ovo (ovo): (unfertilized egg stage, northern) PMID:7935398

Identifier: FBbt:00015288
Parent terms: is a egg; is a gamete
